Healing ulcer
Homo sapiens, Enrichr library DisGeNET

Set type: genes associated with a disease
Resource: https://www.disgenet.org

Genes (23):
FGF13, VEGFA, MMP7, TGFB1, SPAG11A, IL11, SPAG11B, MMP9, PTGER2, FGF2, HGF, CXCR4, LEP, GAST, IL1B, PTGS2, CXCL8, SHH, CYP2C19, FGF6, HFE, MT-CO2, MET
